# miR-194-5p

Organism: Mus musculus
Source: TargetScan Mouse
Method: predicted from conserved seed matches in 3' UTRs; 8mer sites are usually the strongest, then 7mer-m8 and 7mer-A1

Predicted targets whose best site is 7mer-1a (147):
Fkbp6 Dhx15 Gpm6b Dcun1d5 Sobp Sema6a Slc44a1 Mindy2 Arhgap12 Id4 Sec24b Camk2g Ppp3r1 Lpin2 Adam12 Ubr5 Cadm1 Osbpl8 Arhgap24 Gdf11 Gigyf1 Samd4 Dnajc1 Prss53 Prkd3
Eif4g2 Nwd2 Arid4a Smurf1 Gjb1 Ptpn13 Jmjd1c Mef2c Pfn2 Mtfr1l Rc3h2 Mgat4a Tfrc Itgbl1 Adam23 Rif1 Paip2 Rheb Tmem41b Lhx1 Elf2 Runx3 Fzd5 Txndc5 Sdad1
Hnrnpa0 Prickle1 Bmpr1b Nrp1 Atf2 Gm10033 Adgrl2 Bclaf1 Tnpo1 Rxylt1 Slc25a51 Ppp2r2c Satb1 Ptprd Snx29 Kcnj11 Ube3a Ppargc1a Six5 Pak2 Kdm2b Atad2b Kcmf1 Stat5b Klf7
Tmed9 Prr7 Set Tox Msi2 Nfe2l2 Phf21a Eri1 Kmt2e Nrip1 Rnf11 Dll4 Fam78b Cep57 Cdh2 Fbrs Opcml Cert1 1700025G04Rik Rap2b Hspa4l Mtx2 Arf4 Tsc22d2 Luc7l3
Slc30a1 Gm9887 Fxr1 Rev3l Pafah1b1 Fgf10 Kif13a Ralgps1 Bmp1 Tmem263 Eya4 Dusp10 Otp Prorsd1 Rffl Tcf7l2 Cep170 Uba2 Nucks1 Smurf2 Dstyk Smc3 Psme3 Erbb4 Syvn1
Zfp503 Pcmt1 Slc30a10 Sox17 Clasp1 Trib2 Zeb1 Lhx6 Matr3 Fhip2a Zic1 Pgm3 Slitrk5 Enah Nsun3 Rap1b Fign Zfand5 Etfrf1 Tmed2 Capzb Rfx3

Predicted targets whose best site is 7mer-m8 (115):
Tjap1, Tbpl1, Taok1, Tead1, Mamdc2, Aven, Samtor, Exoc5, Spcs2, Elf4, Ccr10, Zfp516, Depdc1b, Glis3, Vapa, Rbbp4, Klhl11, Pfkfb2, Arid2, Mosmo, Myl4, Kmt2c, Stx16, Chd8, Pan3,
Crk, Pgm2l1, Rab6b, Tmem167b, Krr1, Itsn1, Zc3h12d, Sox6, Pip4k2b, Epc2, Rbm39, Pdhb, Swap70, Dusp9, Ubn2, Nrk, Mia2, Grhl3, Lsamp, Tln2, Lats1, Dennd4b, Trim9, Sec31b, Zfp395,
Acsl3, Eif4e3, Snx1, Limk2, Klf12, Trp63, Gmfb, Ube2w, Fgfr1, Atf7, Zfyve9, Itga9, Cep350, Daam1, Chd9, Atp8a2, Exoc6b, Nsd1, Atp6v1h, Nucleolin, Sox11, Nacc2, Cnksr3, Hs3st2, Tbc1d30,
Pmepa1, Efnb2, Ssh2, Btbd7, Neto1, Cttnbp2nl, Isca2, Map2, Mib1, Foxa1, Adamts6, Tbl2, Zbtb10, Dmd, Evx2, Tgif1, Sdc4, Slc40a1, Stox2, Igf1r, Lgi1, Meis2, Prtg, Zbtb7a, Rad51d,
Xpnpep3, Rcor1, Lingo2, Ctdspl2, Kdm5a, Rab11fip3, Gipc1, Hnf1b, Rab3b, Csnk1d, Cask, Snx10, Lin28b, Socs2, Pspc1

Predicted targets whose best site is 8mer (168):
Acbd3, Ache, Adam17, Adck2, Akt2, Amd1, Amd2, Amigo1, Arhgap21, Arhgap5, Ark2n, Asap1, Atl3, Atp5mc1, Atp5pf, Bckdha, Bicd1, Bicd2, Birc6, Brms1l, Ca5b, Cbln4, Cdk14, Cdk5rap3, Cep15,
Cerk, Chd4, Chd6, Cks1b, Cks1brt, Clcn5, Cnr1, Cul4b, Cxcl1, D430041D05Rik, Dach1, Dbf4, Ddx6, Dgkk, Dlat, Dnmt3a, Dtna, Eif4ebp2, Enox1, Ergic2, Exoc7, F11, Fam107b, Farp1, Fbxw7,
Fmr1, Fnbp1, Foxf1, Fryl, Fzd6, Gatad1, Gca, Glcci1, Gm3646, Got2, Gpr101, Grhl2, Gyg1, Hacd2, Hbegf, Hectd2, Hook3, Hrh1, Iqank1, Itpkb, Kmt5a, Krit1, Lrrc4c, Lrrfip1, Ltbp1,
Lurap1l, Malt1, Mboat2, Mex3a, Mfsd2a, Mid1ip1, Mideas, Mrpl35, Mrpl47, Mtss1, Myrf, Naa50, Nbr1, Ndufb9, Nectin4, Nell2, Nfat5, Nrn1, Ntng1, Nudc, Onecut2, Otud7a, Peak1, Phax, Phyhipl,
Pitpnm2, Pnpla8, Ppfibp1, Ppp2r3a, Prrc2b, Prss12, Ptpn12, Pygo1, Qki, Rab11fip2, Rab2b, Rabac1, Ralgapb, Rasgrf2, Rell1, Rfx6, Rnf130, Rsbn1, Rsbn1l, Rsf1, Sall1, Scaf11, Scai, Sephs1, Serp1,
Setd5, Sez6, Sgpp2, Sla2, Slc10a7, Slc12a6, Slc60a1, Slc7a5, Slk, Sltm, Snap91, Sned1, Sufu, Sumo2, Sv2c, Tacr3, Taf4, Tcf24, Thsd4, Tm4sf19, Tmed10, Tmed5, Tmem109, Tmem161b, Tmem242,
Tor1b, Tra2b, Trim23, Trim32, Trip12, Trp53inp2, Trps1, Tspan7, Ttc7b, Tusc3, Ube2d3, Ube2v2, Ubr3, Umad1, Wapl, Wars2, Zbtb20, Zfhx4
